Organism: Sus scrofa
Source: Gene Ontology annotations
Aspect: biological process
Evidence codes: IEA electronic annotation

Genes annotated directly (1):
- COX3 (cytochrome c oxidase subunit III): involved in, IEA

Further genes annotated to more specific terms (71):
A0A286ZQJ2, A0A286ZVX2, A0A287AX33, A0A287BND8, A0A4X1TZ73, A0A5G2RCF3, A0A8W4F6P1, A0A8W4F7P5, A0A8W4F9M6, A0A8W4FDZ8, A0A8W4FGL8, A0A8W4FJH2, A0A8W4FKW4, A0A8W4FNI8, A0A8W4FNT0, COX4I1, COX4I2, COX5A, COX5B, COX6A1, COX6A2, COX6C, COX7A1, COX7A2L, COX7B,
COX7B2, COX7C, COX8A, COX8B, COX8C, CYC1, CYCS, CYTB, F1RHI4, I3L7G3, I3LCB9, LOC100519295, LOC100522842, LOC100621347, ND1, ND2, ND3, ND4, ND5, ND6, NDUFA10, NDUFA11, NDUFA7, NDUFA8, NDUFB2,
NDUFB6, NDUFB8, NDUFB9, NDUFC2, NDUFS1, NDUFS3, NDUFS6, NDUFV1, NDUFV2, SDHA, SDHAF2, SDHB, SDHC, SDHD, UQCC3, UQCR10, UQCR11, UQCRB, UQCRFS1, UQCRH, UQCRQ

GO term: aerobic electron transport chain
A process in which a series of electron carriers operate together to transfer electrons from donors such as NADH and FADH2 to oxygen to generate a transmembrane electrochemical gradient.
Identifier: GO:0019646
Parent terms: is a aerobic respiration; is a respiratory electron transport chain; part of oxidative phosphorylation
Child terms with annotated genes: mitochondrial electron transport, NADH to ubiquinone (22); mitochondrial electron transport, succinate to ubiquinone (6); mitochondrial electron transport, ubiquinol to cytochrome c (23); mitochondrial electron transport, cytochrome c to oxygen (31)
